EMG: myopathic abnormalities
Homo sapiens, Human Phenotype Ontology gene annotations

The presence of abnormal electromyographic patterns indicative of myopathy, such as small-short polyphasic motor unit potentials.

Identifier: HP:0003458
Synonyms: EMG: myopathic changes; EMG: myopathy; Myopathic electromyogram
Parent terms: is a Myopathy; is a EMG abnormality

Genes with this phenotype in their diseases (119):
- FOXH1 (forkhead box H1): Microform holoprosencephaly (ORPHA:280200, occasional)
- TANGO2 (transport and golgi organization 2 homolog): Recurrent metabolic encephalomyopathic crises-rhabdomyolysis-cardiac arrhythmia-intellectual disability syndrome (ORPHA:480864, very frequent)
- LMNA (lamin A/C): Autosomal recessive Emery-Dreifuss muscular dystrophy (ORPHA:98855, frequent); Autosomal dominant Emery-Dreifuss muscular dystrophy (ORPHA:98853, frequent)
- GNE (glucosamine (UDP-N-acetyl)-2-epimerase/N-acetylmannosamine kinase): GNE myopathy (OMIM:605820); GNE myopathy (ORPHA:602, frequent)
- MYF6 (myogenic factor 6): Autosomal dominant centronuclear myopathy (ORPHA:169189, frequent)
- JAG2 (jagged canonical Notch ligand 2): muscular dystrophy, limb-girdle, autosomal recessive 27 (OMIM:619566, 16/19)
- SLC25A4 (solute carrier family 25 member 4): Autosomal dominant progressive external ophthalmoplegia (ORPHA:254892, frequent); progressive external ophthalmoplegia with mitochondrial DNA deletions, autosomal dominant 2 (OMIM:609283); mitochondrial DNA depletion syndrome 12B (cardiomyopathic type), autosomal recessive (OMIM:615418, 1/1)
- STIM1 (stromal interaction molecule 1): Tubular aggregate myopathy (ORPHA:2593, very frequent)
- TNNT1 (troponin T1, slow skeletal type): Amish nemaline myopathy (ORPHA:98902, frequent)
- FKRP (fukutin related protein): muscular dystrophy-dystroglycanopathy type B5 (OMIM:606612); Congenital muscular dystrophy without intellectual disability (ORPHA:370980, frequent)
- MYPN (myopalladin): Childhood-onset nemaline myopathy (ORPHA:171439, very frequent)
- CAV3 (caveolin 3): Distal myopathy, Tateyama type (ORPHA:488650, frequent); isolated elevated serum creatine phosphokinase levels (OMIM:123320)
- VWA1 (von Willebrand factor A domain containing 1): neuronopathy, distal hereditary motor, autosomal recessive 7 (OMIM:619216, 3/12)
- FXR1 (FMR1 autosomal homolog 1): myopathy, congenital, with respiratory insufficiency and bone fractures (OMIM:618822)
- PTCH1 (patched 1): Microform holoprosencephaly (ORPHA:280200, occasional)
- TPM2 (tropomyosin 2): Childhood-onset nemaline myopathy (ORPHA:171439, very frequent)
- PHKA1 (phosphorylase kinase regulatory subunit alpha 1): Glycogen storage disease due to muscle phosphorylase kinase deficiency (ORPHA:715, frequent)
- POMT1 (protein O-mannosyltransferase 1): Congenital muscular dystrophy without intellectual disability (ORPHA:370980, frequent)
- MYBPC1 (myosin binding protein C1): myopathy, congenital, with tremor (OMIM:618524, 2/2)
- DUX4L1 (double homeobox 4 like 1 (pseudogene)): Facioscapulohumeral dystrophy (ORPHA:269, frequent)
- ALDOA (aldolase, fructose-bisphosphate A): Glycogen storage disease due to aldolase A deficiency (ORPHA:57, frequent)
- BAG3 (BAG cochaperone 3): myofibrillar myopathy 6 (OMIM:612954, 1/1)
- MPV17 (mitochondrial inner membrane protein MPV17): mitochondrial DNA depletion syndrome 6 (hepatocerebral type) (OMIM:256810, 1/1)
- KLHL41 (kelch like family member 41): Intermediate nemaline myopathy (ORPHA:171433, frequent); Childhood-onset nemaline myopathy (ORPHA:171439, very frequent)
- GYG1 (glycogenin 1): Glycogen storage disease with severe cardiomyopathy due to glycogenin deficiency (ORPHA:263297, frequent)
- FRG1 (FSHD region gene 1): Facioscapulohumeral dystrophy (ORPHA:269, frequent)
- TPM3 (tropomyosin 3): Intermediate nemaline myopathy (ORPHA:171433, frequent); congenital myopathy 4B, autosomal recessive (OMIM:609284); Childhood-onset nemaline myopathy (ORPHA:171439, very frequent)
- JPH1 (junctophilin 1): congenital myopathy 25 (OMIM:620964, 2/2)
- RILPL1 (Rab interacting lysosomal protein like 1): oculopharyngodistal myopathy 4 (OMIM:619790, 10/10)
- TRIP4 (thyroid hormone receptor interactor 4): Congenital muscular dystrophy-respiratory failure-skin abnormalities-joint hyperlaxity syndrome (ORPHA:486815, very frequent)
- CRIPTO (cripto, EGF-CFC family member): Microform holoprosencephaly (ORPHA:280200, occasional)
- ZIC2 (Zic family zinc finger 2): Microform holoprosencephaly (ORPHA:280200, occasional)
- SYNE1 (spectrin repeat containing nuclear envelope protein 1): Autosomal dominant Emery-Dreifuss muscular dystrophy (ORPHA:98853, frequent)
- TUBA4A (tubulin alpha 4a): spastic ataxia 11, autosomal dominant (OMIM:621226, 3/6); congenital myopathy 26 (OMIM:621225, 2/2)
- GLI2 (GLI family zinc finger 2): Microform holoprosencephaly (ORPHA:280200, occasional)
- LDB3 (LIM domain binding 3): myofibrillar myopathy 4 (OMIM:609452)
- SYNE2 (spectrin repeat containing nuclear envelope protein 2): Autosomal dominant Emery-Dreifuss muscular dystrophy (ORPHA:98853, frequent)
- RYR1 (ryanodine receptor 1): Autosomal dominant centronuclear myopathy (ORPHA:169189, frequent); Congenital myopathy with myasthenic-like onset (ORPHA:424107, frequent)
- PHKG1 (phosphorylase kinase catalytic subunit gamma 1): Glycogen storage disease due to muscle phosphorylase kinase deficiency (ORPHA:715, frequent)
- DHX16 (DEAH-box helicase 16): neuromuscular disease and ocular or auditory anomalies with or without seizures (OMIM:618733, 1/4)
- SNUPN (snurportin 1): muscular dystrophy, limb-girdle, autosomal recessive 29 (OMIM:620793, 12/12)
- COL12A1 (collagen type XII alpha 1 chain): Ullrich congenital muscular dystrophy (ORPHA:75840, very frequent); Bethlem muscular dystrophy (ORPHA:610, very frequent)
- TTN (titin): Hereditary myopathy with early respiratory failure (ORPHA:178464, frequent); autosomal recessive limb-girdle muscular dystrophy type 2J (OMIM:608807); Tibial muscular dystrophy (ORPHA:609, frequent); 1 more
- BIN1 (bridging integrator 1): Autosomal dominant centronuclear myopathy (ORPHA:169189, frequent); myopathy, centronuclear, 2 (OMIM:255200)
- SCN4A (sodium voltage-gated channel alpha subunit 4): Paramyotonia congenita of Von Eulenburg (ORPHA:684, occasional)
- PLOD1 (procollagen-lysine,2-oxoglutarate 5-dioxygenase 1): Kyphoscoliotic Ehlers-Danlos syndrome due to lysyl hydroxylase 1 deficiency (ORPHA:1900, occasional)
- DNAJB4 (DnaJ heat shock protein family (Hsp40) member B4): congenital myopathy 21 with early respiratory failure (OMIM:620326, 3/3)
- ORAI1 (ORAI calcium release-activated calcium modulator 1): Tubular aggregate myopathy (ORPHA:2593, very frequent)
- TMEM43 (transmembrane protein 43): Autosomal dominant Emery-Dreifuss muscular dystrophy (ORPHA:98853, frequent)
- DNM2 (dynamin 2): Autosomal dominant centronuclear myopathy (ORPHA:169189, frequent); autosomal dominant centronuclear myopathy (OMIM:160150)
- LAMP2 (lysosome associated membrane protein 2): Danon disease (OMIM:300257)
- DISP1 (dispatched RND transporter family member 1): Microform holoprosencephaly (ORPHA:280200, occasional)
- LRP12 (LDL receptor related protein 12): oculopharyngodistal myopathy 1 (OMIM:164310, 18/19)
- KBTBD13 (kelch repeat and BTB domain containing 13): Childhood-onset nemaline myopathy (ORPHA:171439, very frequent)
- SMCHD1 (structural maintenance of chromosomes flexible hinge domain containing 1): Facioscapulohumeral dystrophy (ORPHA:269, frequent)
- TGIF1 (TGFB induced factor homeobox 1): Microform holoprosencephaly (ORPHA:280200, occasional)
- SAR1B (secretion associated Ras related GTPase 1B): Chylomicron retention disease (ORPHA:71, occasional)
- FKTN (fukutin): Congenital muscular dystrophy without intellectual disability (ORPHA:370980, frequent)
- GIPC1 (GIPC PDZ domain containing family member 1): oculopharyngodistal myopathy 2 (OMIM:618940, 12/12)
- MYH7 (myosin heavy chain 7): Laing distal myopathy (ORPHA:59135, occasional); myopathy, myosin storage, autosomal recessive (OMIM:255160, 1/1); myopathy, myosin storage, autosomal dominant (OMIM:608358, 4/4)
- TRIM63 (tripartite motif containing 63): hypertrophic cardiomyopathy 31 (OMIM:621270, 1/1)
- LARGE1 (LARGE xylosyl- and glucuronyltransferase 1): muscular dystrophy-dystroglycanopathy type B6 (OMIM:608840)
- HNRNPA2B1 (heterogeneous nuclear ribonucleoprotein A2/B1): Inclusion body myopathy with Paget disease of bone and frontotemporal dementia (ORPHA:52430, very frequent)
- CASQ1 (calsequestrin 1): Tubular aggregate myopathy (ORPHA:2593, very frequent)
- DES (desmin): myofibrillar myopathy 1 (OMIM:601419)
- POLG (DNA polymerase gamma, catalytic subunit): Autosomal dominant progressive external ophthalmoplegia (ORPHA:254892, frequent); progressive external ophthalmoplegia with mitochondrial DNA deletions, autosomal recessive 1 (OMIM:258450); progressive external ophthalmoplegia with mitochondrial DNA deletions, autosomal dominant 1 (OMIM:157640)
- DNMT3B (DNA methyltransferase 3 beta): Facioscapulohumeral dystrophy (ORPHA:269, frequent)
- HNRNPA1 (heterogeneous nuclear ribonucleoprotein A1): distal myopathy 3 (OMIM:610099); HNRNPA1-related adult-onset distal myopathy (ORPHA:399086, frequent); Inclusion body myopathy with Paget disease of bone and frontotemporal dementia (ORPHA:52430, very frequent)
- NODAL (nodal growth differentiation factor): Microform holoprosencephaly (ORPHA:280200, occasional)
- TWNK (twinkle mtDNA helicase): Autosomal dominant progressive external ophthalmoplegia (ORPHA:254892, frequent); progressive external ophthalmoplegia with mitochondrial DNA deletions, autosomal dominant 3 (OMIM:609286)
- TIA1 (TIA1 cytotoxic granule associated RNA binding protein): Distal myopathy, Welander type (ORPHA:603, very frequent)
- NEB (nebulin): nemaline myopathy 2 (OMIM:256030); Intermediate nemaline myopathy (ORPHA:171433, frequent); Childhood-onset nemaline myopathy (ORPHA:171439, very frequent); 1 more
- COL6A1 (collagen type VI alpha 1 chain): Ullrich congenital muscular dystrophy (ORPHA:75840, very frequent); Bethlem muscular dystrophy (ORPHA:610, very frequent); Bethlem myopathy 1A (OMIM:158810, 1/1)
- FGFR1 (fibroblast growth factor receptor 1): Microform holoprosencephaly (ORPHA:280200, occasional)
- MSTO1 (misato mitochondrial distribution and morphology regulator 1): Mitochondrial myopathy-cerebellar ataxia-pigmentary retinopathy syndrome (ORPHA:502423, frequent)
- NEFL (neurofilament light chain): Autosomal dominant Charcot-Marie-Tooth disease type 2E (ORPHA:99939, frequent)
- DUX4 (double homeobox 4): Facioscapulohumeral dystrophy (ORPHA:269, frequent)
- ADSS1 (adenylosuccinate synthase 1): Adenylosuccinate synthetase-like 1-related distal myopathy (ORPHA:482601, very frequent)
- FLNC (filamin C): Muscle filaminopathy (ORPHA:171445, very frequent)
- VCP (valosin containing protein): Inclusion body myopathy with Paget disease of bone and frontotemporal dementia (ORPHA:52430, very frequent); Adult-onset distal myopathy due to VCP mutation (ORPHA:329478, frequent)
- HSPB8 (heat shock protein family B (small) member 8): myopathy, myofibrillar, 13, with rimmed vacuoles (OMIM:621078, 2/2)
- SVIL (supervillin): myofibrillar myopathy 10 (OMIM:619040, 2/4)
- COL6A2 (collagen type VI alpha 2 chain): Ullrich congenital muscular dystrophy (ORPHA:75840, very frequent); Bethlem muscular dystrophy (ORPHA:610, very frequent)
- DYSF (dysferlin): autosomal recessive limb-girdle muscular dystrophy type 2B (OMIM:253601)
- MYH14 (myosin heavy chain 14): MYH14-related peripheral neuropathy-myopathy-hoarseness-hearing loss syndrome (ORPHA:397744, frequent)
- FGF8 (fibroblast growth factor 8): Microform holoprosencephaly (ORPHA:280200, occasional)
- RRM2B (ribonucleotide reductase regulatory TP53 inducible subunit M2B): Autosomal dominant progressive external ophthalmoplegia (ORPHA:254892, frequent)
- ACTA1 (actin alpha 1, skeletal muscle): Zebra body myopathy (ORPHA:97240, very frequent); Intermediate nemaline myopathy (ORPHA:171433, frequent); congenital myopathy 2a, typical, autosomal dominant (OMIM:161800); 1 more
- CLCN1 (chloride voltage-gated channel 1): Thomsen and Becker disease (ORPHA:614, occasional)
- COL6A3 (collagen type VI alpha 3 chain): Ullrich congenital muscular dystrophy (ORPHA:75840, very frequent); Bethlem muscular dystrophy (ORPHA:610, very frequent)
- SIX3 (SIX homeobox 3): Microform holoprosencephaly (ORPHA:280200, occasional)
- KLHL9 (kelch like family member 9): KLHL9-related early-onset distal myopathy (ORPHA:399081, very frequent)
- SQSTM1 (sequestosome 1): distal myopathy with rimmed vacuoles (OMIM:617158, 3/3); Distal myopathy, Welander type (ORPHA:603, very frequent)
- CDON (cell adhesion associated, oncogene regulated): Microform holoprosencephaly (ORPHA:280200, occasional)
- UNC13A (unc-13 homolog A): neurodevelopmental disorder with hypotonia, epilepsy, and absent speech (OMIM:621455, 1/1)
- TK2 (thymidine kinase 2): mitochondrial DNA depletion syndrome, myopathic form (OMIM:609560)
- GAS1 (growth arrest specific 1): Microform holoprosencephaly (ORPHA:280200, occasional)
- TRIM32 (tripartite motif containing 32): autosomal recessive limb-girdle muscular dystrophy type 2H (OMIM:254110, 1/1)
- TNPO3 (transportin 3): autosomal dominant limb-girdle muscular dystrophy type 1F (OMIM:608423)
- CRYAB (crystallin alpha B): Alpha-B crystallin-related late-onset myopathy (ORPHA:399058, frequent)
- MYOT (myotilin): Distal myotilinopathy (ORPHA:98911, frequent)
- MTMR14 (myotubularin related protein 14): Autosomal dominant centronuclear myopathy (ORPHA:169189, frequent); autosomal dominant centronuclear myopathy (OMIM:160150)
- SGCG (sarcoglycan gamma): Gamma-sarcoglycan-related limb-girdle muscular dystrophy R5 (ORPHA:353, frequent)
- MEGF10 (multiple EGF like domains 10): MEGF10-related myopathy (OMIM:614399, 6/7)
- UNC45B (unc-45 myosin chaperone B): myofibrillar myopathy 11 (OMIM:619178, 5/10)
- SUFU (SUFU negative regulator of hedgehog signaling): Microform holoprosencephaly (ORPHA:280200, occasional)
- ANO5 (anoctamin 5): autosomal recessive limb-girdle muscular dystrophy type 2L (OMIM:611307); Anoctamin-5-related limb-girdle muscular dystrophy R12 (ORPHA:206549, frequent)
- EMD (emerin): X-linked Emery-Dreifuss muscular dystrophy (ORPHA:98863, frequent)
- SCO2 (synthesis of cytochrome C oxidase 2): cardioencephalomyopathy, fatal infantile, due to cytochrome c oxidase deficiency 1 (OMIM:604377, 3/3)
- CRPPA (CDP-L-ribitol pyrophosphorylase A): Congenital muscular dystrophy without intellectual disability (ORPHA:370980, frequent)
- ABHD5 (abhydrolase domain containing 5, lysophosphatidic acid acyltransferase): Neutral lipid storage disease with ichthyosis (ORPHA:98907, frequent)
- PLEC (plectin): Plectin-related limb-girdle muscular dystrophy R17 (ORPHA:254361, frequent)
- FHL1 (four and a half LIM domains 1): X-linked myopathy with postural muscle atrophy (OMIM:300696, 7/8); X-linked Emery-Dreifuss muscular dystrophy (ORPHA:98863, frequent)
- SHH (sonic hedgehog signaling molecule): Microform holoprosencephaly (ORPHA:280200, occasional)
- ACAD9 (acyl-CoA dehydrogenase family member 9): Acyl-CoA dehydrogenase 9 deficiency (ORPHA:99901, frequent)
- SGCA (sarcoglycan alpha): autosomal recessive limb-girdle muscular dystrophy type 2D (OMIM:608099, 1/1)
- DLL1 (delta like canonical Notch ligand 1): Microform holoprosencephaly (ORPHA:280200, occasional)
- CHCHD10 (coiled-coil-helix-coiled-coil-helix domain containing 10): Lower motor neuron syndrome with late-adult onset (ORPHA:276435, occasional)
- POLG2 (DNA polymerase gamma 2, accessory subunit): Autosomal dominant progressive external ophthalmoplegia (ORPHA:254892, frequent)
